Organism: Bos taurus
Source: Gene Ontology annotations
Aspect: biological process
Evidence codes: IEA electronic annotation; ISS sequence or structural similarity

Genes annotated directly (1):
- STX17 (syntaxin 17): involved in, ISS; IEA

GO term: endoplasmic reticulum-Golgi intermediate compartment organization
A process that is carried out at the cellular level which results in the assembly, arrangement of constituent parts, or disassembly of the endoplasmic reticulum (ER)-Golgi intermediate compartment.
Identifier: GO:0097111
Synonyms: endoplasmic reticulum-Golgi intermediate compartment organisation; ER-Golgi intermediate compartment organization; ERGIC organization
Parent terms: is a organelle organization
